Relations of Homo sapiens SDE2 in curated interaction databases, through Pathway Commons

SDE2 interacts with BRD4 (BioGRID) [PMID 32416067]; CUL3 (BioGRID) [PMID 35563538]; DTL (BioGRID) [PMID 27906959]; EGLN3 (BioGRID) [PMID 26972000]; ELAVL1 (BioGRID) [PMID 19322201]; H2BC10 (IntAct/BioGRID) [PMID 25281560]; H2BC4 (IntAct/BioGRID) [PMID 25281560]; H2BC6 (IntAct/BioGRID) [PMID 25281560]; H2BC7 (IntAct/BioGRID) [PMID 25281560]; H2BC8 (IntAct/BioGRID) [PMID 25281560]; H3-3A (BioGRID) [PMID 36089195]; H3-3B (BioGRID) [PMID 36089195]; HAUS2 (BioGRID) [PMID 23443559]; HNRNPH1 (BioGRID) [PMID 26760575]; HOXA5 (IntAct/BioGRID) [PMID 24981860]; HOXB6 (IntAct/BioGRID) [PMID 24981860]; HSPBAP1 (IntAct/BioGRID) [PMID 24981860]; LMBR1L (BioGRID) [PMID 31073040]; MED4 (IntAct/BioGRID) [PMID 25281560]; MEPCE (BioGRID) [PMID 17643375]; MYC (BioGRID) [PMID 35013218]; MYCN (BioGRID) [PMID 35013218]; NAA40 (BioGRID) [PMID 33916271]; OGT (BioGRID) [PMID 32994395]; PCNA (BioGRID) [PMID 27906959].
SDE2 interacts with PML (BioGRID) [PMID 34795231]; RBM8A (IntAct/BioGRID) [PMID 26496610]; REST (BioGRID) [PMID 27976729]; RPS29 (BioGRID) [PMID 24981860]; SLX4 (IntAct) [PMID 19596235]; TERF2IP (BioGRID) [PMID 34079125]; TUBGCP3 (BioGRID) [PMID 23443559]; ZRANB1 (BioGRID) [PMID 35944360].